Transcription factor: ZNF493 (zinc finger protein 493)
Species: Homo sapiens
Database: ChEA3 tissue library, breast
Content: genes co-expressed with the factor in samples of this tissue

Co-expressed genes (300):
PCDHA4, CDKL5, PARP15, STK33, WDPCP, TCAF2, FAM241A, AL023806.1, ABCC9, TMEM212, ASB3, ANKRD36BP2, CFAP69, ORC4, ALG11, SHISA9, FSIP2, CYB5R4, CAPS2, C4orf36, ERVW-1, ATP9B, HTN1, ZNF670-ZNF695, NEDD4,
FGF13, MAB21L3, RP11-484L7.2, CCDC125, ATP10B, MYLK3, TOGARAM2, KPNA5, ZNF519, ZNF471, L2HGDH, ZC3H11D, RP11-47I22.4, KLRD1, EPPIN, HTN3, SULT1B1, HERC2P8, HERC2P5, EYS, RP11-455G16.1, OPHN1, AC073333.1, MTRFR, KIAA1328,
CCDC122, CCDC144A, BLOC1S6, ADAM32, AKR1B15, GLIPR1L2, TPH2, SLFN12L, ATXN3, GADL1, RP11-153M7.3, ODF2L, MCF2L2, CCDC169, AC004813.1, FAM228B, IGFL4, AL136097.1, TEX35, GSG1, SPP2, GNRHR2, LCLAT1, FRK, UNC80,
TMEM182, KCNV1, TCTN1, ASTN2, TTC34, PPIP5K2, CRYBB2P1, HLA-DQA1, AC008072.1, EPB41L4A, ZSCAN30, CCT6B, AC109486.1, RP5-1000K24.2, APOL4, FCRL5, INTU, AP002962.1, ZNF445, MIPOL1, POLR1HASP, XKR9, AF111168.1, RPAP2, PGM5P2,
ZKSCAN3, RP11-74M13.4, GALR1, RP11-536C10.3, TMEM45A, RP11-749H20.3, CYB5R5, EFCAB3, SLC38A6, ZNF562, GRAMD4P3, RP11-526A4.1, AC009060.1, AC017081.1, AC017081.3, CLN5, TBC1D32, INO80C, SERTAD4BP, COL28A1, HHLA1, REL, ANKRD20A19P, GSTO2, TFPI,
AC008810.1, AL135745.1, AC007326.1, USP33, ACOT11, MORC4, CCDC30, LDHAL6CP, FYB2, CT476828.20, CACNB4, WTIP, NOPCHAP1, CMSS1, KIR3DX1, GYG2P1, B4GALNT2, TMC2, DNAAF4, CSMD1, CCDC90B, PPP5D1P, PGBD2, PATE2, DYNAP,
CTD-2311M21.2, ACSM2A, PATE4, LINC00680, CECR7, MOSPD2, C4BPB, KLHL33, ZNF280D, ANKRD20A3P, TIGD1, CASP10, SCART1, ABCA9, FAM169BP, ARHGAP15, C1QTNF9, CSPG4P12, RTKN2, AC000367.1, AL590235.1, LECT2, LINC02898, CYP3A5, EFCAB6,
PACRGL, ZNF506, RP11-111M22.2, ZNF440, FBXO15, SCRN3, ASPA, MRPS5, AC079753.4, CDH8, EFCAB12, PCSK5, ZNF891, OLA1P3, MZB1, REXO1L1P, XRCC2, HERC2P4, PUS7L, RPS6KA5, CDC27P1, UGGT2, PLEKHA5, NDP, CFAP92,
DNAL1, MTO1, ZNF480, ZNF37A, TPRXL, ADCY2, SLC4A5, NPAP1, GOLGA6L2, UGT8, MGAT4C, STK3, BCO2, CSTPP1, FTO, DPY19L2P2, ITGB3BP, TRMT9B, RP11-169L17.3, ZNF780A, CDC27P3, ROCK1P1, FAM106A, CA5A, CYSLTR1,
DNAH6, TEX9, RP11-10O17.1, IQCF3, OR7E94P, EFHC1, AC008565.1, CDKL3, RDH16, FGGY, SHPRH, ACBD7, LPAL2, ADGRE4P, NAV3, DELEC1, ZNF225, SLC9A4, BORCS8, C12orf60, CTCFL, ALG9, SPINK9, ZNF773, POU6F2,
TPM3P9, PXYLP1, ONECUT3, FBXL2, RP11-453N18.1, ADGRF5P1, RP1-274L7.4, EPS15P1, ARHGAP22, CYP46A1, UGT2A1, DZIP3, SCN3B, MYOM3, ZNF200, OR11A1, REDIC1, EFCAB5, LRTM3, HELB, DDHD1, ZNF429, CECR2, HTRA4, CABP1,
HHLA2, TMEM236, ZNF383, CYP11A1, ARL10, CHST6, DNAH11, ARHGAP28, FOXD4L5, AL023875.1, UTS2B, AC009299.4, RP11-44F14.1, HNRNPA1P54, ZNF549, RP11-104H15.12, SLC6A20, SAG, KCNMB1, ALPK1, ABHD12B, PDP2, RP11-308D16.2, NOX5, PEAK1
